microRNA set: RP11-805I24.1
Species: Homo sapiens
Database: miEAA, NPInter mature

microRNAs (120):
hsa-miR-106a-3p, hsa-miR-1205, hsa-miR-1207-5p, hsa-miR-1225-3p, hsa-miR-1228-3p, hsa-miR-1245b-5p, hsa-miR-1265, hsa-miR-1266-5p, hsa-miR-1271-3p, hsa-miR-1272, hsa-miR-1285-5p, hsa-miR-1288-3p, hsa-miR-140-3p, hsa-miR-143-3p, hsa-miR-1587, hsa-miR-186-3p, hsa-miR-1909-3p, hsa-miR-1912-3p, hsa-miR-1913, hsa-miR-1914-3p, hsa-miR-1915-3p, hsa-miR-194-5p, hsa-miR-204-3p, hsa-miR-214-5p, hsa-miR-2278,
hsa-miR-2392, hsa-miR-3127-3p, hsa-miR-3135b, hsa-miR-3152-3p, hsa-miR-3170, hsa-miR-3191-5p, hsa-miR-3198, hsa-miR-328-3p, hsa-miR-3605-5p, hsa-miR-361-3p, hsa-miR-3619-5p, hsa-miR-3620-5p, hsa-miR-3664-3p, hsa-miR-371b-3p, hsa-miR-3916, hsa-miR-3918, hsa-miR-3922-3p, hsa-miR-3942-3p, hsa-miR-3943, hsa-miR-4252, hsa-miR-4311, hsa-miR-4324, hsa-miR-4430, hsa-miR-4436b-3p, hsa-miR-4446-3p,
hsa-miR-4488, hsa-miR-4496, hsa-miR-4503, hsa-miR-4538, hsa-miR-4658, hsa-miR-4659a-3p, hsa-miR-4659b-3p, hsa-miR-4666b, hsa-miR-4668-3p, hsa-miR-4674, hsa-miR-4690-3p, hsa-miR-4692, hsa-miR-4695-3p, hsa-miR-4701-3p, hsa-miR-4707-3p, hsa-miR-4715-3p, hsa-miR-4723-3p, hsa-miR-4726-3p, hsa-miR-4731-5p, hsa-miR-4739, hsa-miR-4758-3p, hsa-miR-4763-3p, hsa-miR-4768-3p, hsa-miR-4793-3p, hsa-miR-483-3p,
hsa-miR-5001-3p, hsa-miR-5008-3p, hsa-miR-5009-5p, hsa-miR-500a-3p, hsa-miR-505-3p, hsa-miR-5093, hsa-miR-514a-5p, hsa-miR-526b-3p, hsa-miR-541-3p, hsa-miR-544a, hsa-miR-548an, hsa-miR-548b-3p, hsa-miR-548h-5p, hsa-miR-548u, hsa-miR-548z, hsa-miR-553, hsa-miR-557, hsa-miR-5571-3p, hsa-miR-561-3p, hsa-miR-5692a, hsa-miR-586, hsa-miR-593-5p, hsa-miR-597-5p, hsa-miR-608, hsa-miR-6131,
hsa-miR-6165, hsa-miR-629-3p, hsa-miR-649, hsa-miR-6511a-3p, hsa-miR-6511b-3p, hsa-miR-660-3p, hsa-miR-670-5p, hsa-miR-671-3p, hsa-miR-6715a-3p, hsa-miR-6716-5p, hsa-miR-6722-3p, hsa-miR-708-3p, hsa-miR-711, hsa-miR-760, hsa-miR-765, hsa-miR-873-3p, hsa-miR-887-3p, hsa-miR-939-3p, hsa-miR-941, hsa-miR-943
